S-methylmethionine-homocysteine S-methyltransferase activity
Homo sapiens, Gene Ontology annotations

Catalysis of the reaction: S-methyl-L-methionine + L-homocysteine = 2 L-methionine + H+.

Identifier: GO:0061627
Parent terms: is a S-methyltransferase activity
Aspect: molecular function
Evidence codes: IBA biological aspect of ancestor; IDA direct assay; IEA electronic annotation

Genes annotated directly (1):
- BHMT2 (betaine--homocysteine S-methyltransferase 2): enables, IDA (has input S-methyl-L-methionine) PMID:18230605; IBA; IEA
